Organism: Arabidopsis thaliana
Source: Gene Ontology annotations
Aspect: biological process
Evidence codes: IMP mutant phenotype; IPI physical interaction

Genes annotated directly (2):
- ARP6 (actin-related protein 6): involved in, IPI with AG PMID:35026437
- OTLD1 (OTU-like cysteine protease family protein): involved in, IMP PMID:27999174

Further genes annotated to more specific terms (5):
- AT1G09060 (JmjC domain protein JMJ24)
- AT3G15140 (Polynucleotidyl transferase, ribonuclease H-like superfamily protein)
- AT5G10010 (myosin-H heavy protein)
- EDM2 (ENHANCED DOWNY MILDEW 2)
- ELP1 (EDM2-like protein1)

GO term: regulation of chromatin organization
Any process that modulates the frequency, rate or extent of chromatin organization.
Identifier: GO:1902275
Synonyms: regulation of chromatin organisation; regulation of establishment or maintenance of chromatin architecture
Parent terms: is a regulation of cellular component organization
Regulates: regulates chromatin organization
Child terms with annotated genes: regulation of heterochromatin organization (5); negative regulation of chromatin organization (5)
